dcc
Homo sapiens, Harmonizome dataset GeneRIF Biological Term Annotations

DCC netrin 1 receptor. This gene encodes a netrin 1 receptor. The transmembrane protein is a member of the immunoglobulin superfamily of cell adhesion molecules, and mediates axon guidance of neuronal growth cones towards sources of netrin 1 ligand. The cytoplasmic tail interacts with the tyrosine kinases Src and focal adhesion kinase (FAK, also known as PTK2) to mediate axon attraction. The protein partially localizes to lipid rafts, and induces apoptosis in the absence of ligand. The protein functions as a tumor suppressor, and is frequently mutated or downregulated in colorectal cancer and esophageal carcinoma. [provided by RefSeq, Oct 2009] (NCBI Entrez Gene Database, 1630)

Set type: biological term
Association: gene-biological term associations from literature-supported statements describing functions of genes
Measurement: association by literature curation

Genes (19):
MYO10, CADM1, KRAS, NTN1, UNC5C, TP53, ITGB1, DCC, CDKN2A, BRAF, RHOA, APC, SMAD4, BCL11A, SNAP25, EDNRB, SRC, CHD1L, PTK2
